# proteasome regulatory particle, lid subcomplex

Organism: Nakaseomyces glabratus CBS 138
Source: Gene Ontology annotations
Aspect: cellular component
Evidence codes: IEA electronic annotation

The subcomplex of the proteasome regulatory particle that forms the peripheral lid, which is added on top of the base subcomplex.

Genes annotated directly (2):
- CAGL0L09152g: part of, IEA
- RPN10 (proteasome regulatory particle base subunit RPN10): part of, IEA

Identifier: GO:0008541
Parent terms: is a protein-containing complex; part of proteasome regulatory particle
